Organism: Macaca mulatta
Source: Gene Ontology annotations
Aspect: molecular function
Evidence codes: IBA biological aspect of ancestor; IEA electronic annotation

Genes annotated directly (2):
- FXN (frataxin): enables, IBA; IEA
- TF (transferrin): enables, IEA

GO term: iron chaperone activity
Directly binding to and delivering iron ions to a target protein.
Identifier: GO:0034986
Synonyms: iron carrier activity
Parent terms: is a metallochaperone activity
